Organism: Rattus norvegicus
Source: Gene Ontology annotations
Aspect: biological process
Evidence codes: IDA direct assay; IEA electronic annotation; IEP expression pattern; ISO sequence orthology

Genes annotated directly (7):
- Armh4 (armadillo-like helical domain containing 4): acts upstream of or within, ISO
- Atp1a3 (ATPase Na+/K+ transporting subunit alpha 3): acts upstream of or within, ISO
- Gria1 (glutamate ionotropic receptor AMPA type subunit 1): involved in, IEP PMID:15269270; IEA
- Gria2 (glutamate ionotropic receptor AMPA type subunit 2): involved in, IEP PMID:15269270; IEA
- Gria3 (glutamate ionotropic receptor AMPA type subunit 3): involved in, IEP PMID:15269270; IEA
- Grin2a (glutamate ionotropic receptor NMDA type subunit 2A): involved in, IDA PMID:12932824
- Impa2 (inositol monophosphatase 2): involved in, ISO

Further genes annotated to more specific terms (24):
- Pparg (peroxisome proliferator-activated receptor gamma)
- Slc13a2 (solute carrier family 13 member 2)
- Nfatc3 (nuclear factor of activated T-cells 3)
- Cdkn1b (cyclin-dependent kinase inhibitor 1B)
- Gsta4 (glutathione S-transferase alpha 4)
- Myog (myogenin)
- Lig4 (DNA ligase 4)
- Tph2 (tryptophan hydroxylase 2)
- Gsk3b (glycogen synthase kinase 3 beta)
- Id2 (inhibitor of DNA binding 2)
- Calr (calreticulin)
- Slc18a1 (solute carrier family 18 member A1)
- Nos2 (nitric oxide synthase 2)
- Ctnnb1 (catenin beta 1)
- Nts (neurotensin)
- Xrcc4 (X-ray repair cross complementing 4)
- Fas (Fas cell surface death receptor)
- Cdh1 (cadherin 1)
- Gsk3a (glycogen synthase kinase 3 alpha)
- Shh (sonic hedgehog signaling molecule)
- Nfatc4 (nuclear factor of activated T-cells 4)
- Slc13a5 (solute carrier family 13 member 5)
- Fabp4 (fatty acid binding protein 4)
- Adcy7 (adenylate cyclase 7)

GO term: response to lithium ion
Any process that results in a change in state or activity of a cell or an organism (in terms of movement, secretion, enzyme production, gene expression, etc.) as a result of a lithium (Li+) ion stimulus.
Identifier: GO:0010226
Parent terms: is a response to metal ion
Child terms with annotated genes: cellular response to lithium ion (24)
